PMC7066331-mmc2.xlsx-PGCLC Vs PGCLCext upInPGCLCext-Up Regulated Genes In D4C10 PGCLC Compared To PGCLC FoldChange 4 Padj 0 05 RPKM In Either Type Is Greater Than 1
Homo sapiens, Enrichr library Rummagene signatures

Study: PMC7066331
Set type: gene sets mined from supplementary tables of open-access papers
Resource: https://rummagene.com/

Labelled up (649):
AADAC, ABCA8, ABHD14B, ABLIM3, ABO, ACER2, ACTA2, ACTBL2, ACVRL1, ADAM12, ADAM33, ADAM9, ADAMTS5, ADAMTS6, ADAMTS9, ADAMTSL1, ADAMTSL5, ADARB1, ADGRA2, ADGRG6, ADGRL4, ADORA2B, ADRB3, AGMAT, ALOX15,
ALOX5AP, AMOTL1, ANGPTL2, ANKRD1, ANTXR1, ANTXR2, ANXA1, ANXA8, ANXA8L1, AOX1, APBA2, APBB1IP, AQP1, ARAP2, ARHGAP20, ARHGDIB, ARSI, ASPH, ASPHD1, ATP10D, ATP2A3, ATP6V1B1, AVPI1, AXL, B3GNT9,
BARX2, BCAT1, BCL9L, BDKRB1, BDKRB2, BGN, BIRC3, BMP1, BMP4, BNC1, BST2, C1R, C3, CADPS2, CALB2, CAPN6, CARNS1, CASP4, CASP5, CAV1, CAVIN2, CAVIN3, CBX4, CBX6, CBX8,
CCDC184, CCDC3, CCDC30, CCDC80, CCDC9B, CCL2, CCL7, CCN4, CCND1, CD248, CDH10, CDH11, CDH5, CDH7, CDK14, CEBPB, CEBPD, CEMIP2, CFAP251, CFI, CFTR, CHGB, CHI3L1, CHRDL2, CHRNA9,
CHRNB4, CHSY3, CLDN11, CLEC1B, CLIP4, CNKSR3, CNTFR, COL11A1, COL12A1, COL14A1, COL15A1, COL16A1, COL1A1, COL1A2, COL25A1, COL3A1, COL5A1, COL5A2, COL6A1, COL6A2, COL6A3, COL7A1, COL8A1, COLEC10, COPZ2,
CPEB4, CPED1, CPNE5, CPZ, CRABP2, CRB2, CREB3L1, CRH, CRISPLD1, CRLS1, CSGALNACT1, CSPG4, CXCL12, CXCL14, CYB561D1, CYBRD1, CYGB, CYSLTR2, CYTL1, DCN, DDAH1, DIPK2A, DISP1, DLC1, DLK1,
DPF3, DRAM1, DSC3, DTX1, DUOXA1, DYRK1B, EFNB1, EGFL6, EGFLAM, EGLN3, EHBP1L1, EHD2, ELAPOR1, ELF4, EMILIN1, EML1, EML5, EMP1, EMP3, ENG, ENTREP2, EPAS1, EPHA10, EPHA2, EPHB2,
EPS8, ERAP1, ESAM, ETS1, ETS2, EVA1C, F3, FAAP20, FAM163A, FAM163B, FAM89B, FAP, FBN1, FBXO6, FGF7, FIBCD1, FKBP7, FKBP8, FLNC, FLRT2, FMNL1, FMOD, FOXD1, FOXF1, FREM1,
FRS3, FSHR, FSTL3, FSTL4, FTL, FXYD5, FZD1, FZD2, FZD7, FZD8, GABBR2, GABRR3, GADD45B, GALNT5, GAS1, GAS2L1, GAS7, GBP1, GBP2, GBP3, GDF15, GDF6, GEM, GFOD1, GFPT2,
GGACT, GIP, GLI3, GLIPR1, GNAZ, GNG11, GNG12, GPC6, GPR137B, GPR183, GPR4, GPRC5C, GPX8, GSDME, GUCY1B1, H2AC21, H3C13, H3C14, H3C15, HAND2, HCAR2, HCAR3, HERC3, HES1, HES2,
HGF, HOXA11, HOXB13, HOXB3, HOXD11, HOXD9, HPD, HSD17B2, HSPA2, HSPB6, HSPB7, HTRA1, HTRA3, IER5L, IFNLR1, IGF2, IGFBP3, IGFBP4, IGFBP5, IGFBP7, IGFL2, IGFL3, IGFL4, IL12B, IL18R1,
IL1B, IL1R1, IL1RAP, IL22RA1, IL2RB, IL33, IL33R, IL7R, INHA, INKA1, INPP5D, IQGAP2, IRS2, ITGA1, ITGA11, ITGA3, ITGA8, ITPR1, KAT5, KCTD11, KCTD12, KCTD16, KDR, KHDC3L, KIFC3,
KITLG, KLF2, LARGE2, LAYN, LBP, LIF, LIMCH1, LOX, LPAR1, LRP11, LRP2, LRRC4C, LRRN4, LTBP2, LTBR, LUM, LURAP1L, LXN, LYSMD2, MAL2, MAMDC2, MAML2, MAML3, MAN1A1, MANEAL,
MAPK11, MASP1, MATN2, MBNL1, MDFIC, ME1, MEDAG, MEIS1, MEIS2, METRN, MFAP4, MFAP5, MGARP, MGP, MMP28, MORN1, MOXD1, MS4A12, MSRB3, MYH15, NACC2, NDNF, NEK7, NFIC, NFIX,
NIBAN1, NID1, NID2, NINJ1, NIPAL3, NKD2, NNMT, NOL4L, NOTCH1, NPAS2, NPNT, NPPB, NPR3, NPTX1, NPY, NR2F1, NR4A1, NR4A2, NRG1, NRGN, NRP1, NSG1, NT5E, NTRK2, ODC1,
OLFML1, OLR1, P2RX6, P2RY1, P4HA2, P4HA3, PADI2, PAPPA, PAQR5, PARM1, PCDH17, PCDH18, PCDHAC2, PCDHGB6, PCDHGC3, PCLO, PCOLCE, PDE10A, PDE1A, PDE1C, PDE3A, PDE4D, PDE7B, PDGFA, PDGFRB,
PDLIM4, PEAR1, PENK, PHACTR2, PHLDA1, PID1, PIGR, PITX1, PKDCC, PKHD1L1, PLA2G4A, PLAGL1, PLAU, PLAUR, PLCB1, PLCE1, PLD1, PLEK2, PLLP, PLXDC2, PLXNA4, PON3, PPDPF, PPM1L, PPP1R14C,
PPP1R3C, PRAG1, PRDM6, PRG2, PRICKLE2, PRICKLE3, PRKAG2, PRKCB, PROK1, PRRX1, PRSS35, PSENEN, PTGDS, PTGER2, PTGES, PTGS1, PTGS2, PTK2B, PTPRN, PTX3, PYROXD2, PYY, PYY3, RAB27B, RAB33A,
RAB42, RAC2, RAI1, RARRES1, RASSF8, RDH10, REN, RFTN2, RGL1, RHCE, RHD, RHOH, RHOU, RIMKLA, RIPOR1, RND3, RNF150, RNF207, ROBO1, RTL8A, RTL8B, RTL8C, SAMD4A, SARM1, SBSPON,
SCAND1, SCARF2, SCCPDH, SCG2, SDC4, SEMA3A, SEMA3C, SEMA6B, SERPINE3, SERPINF1, SERTM1, SERTM2, SESN3, SETD7, SF3A2, SFRP1, SFTPD, SFXN3, SGMS1, SH3RF3, SH3TC1, SHD, SHISA2, SHISA4, SIAE,
SIK1, SIL1, SIRPA, SLC16A4, SLC1A1, SLC1A3, SLC22A3, SLC22A4, SLC24A3, SLC25A22, SLC40A1, SLC46A3, SLC66A1, SLC7A4, SLIT2, SLPI, SMARCD3, SMTNL2, SNAI2, SNCAIP, SOCS1, SOX5, SOX9, SP6, SPACDR,
SPARC, SPATA31A1, SPATA31A3, SPATA31A5, SPATA31A6, SPATA31A7, SPATA31C1, SPATA31C2, SPATA31E1, SPINK6, SPON2, SPRR2A, SPRR2B, SPRR2D, SPRR2E, SPRR2F, SPRR2G, SPRY1, SQOR, SSC5D, SST, ST6GALNAC1, STAMBPL1, STARD13, STC1,
STK32B, STK33, STON1, STON1-GTF2A1L, SULT1C3, SULT1C4, SVEP1, SYDE1, SYNE1, SYNPO, SYNPO2L, SYPL2, SYT10, SYT4, SYTL4, TAGLN, TBC1D16, TBC1D2, TBC1D8B, TBX18, TBX20, TCF21, TCF7L1, TCL1B, TEK,
TENT5A, TENT5C, TERB2, TEX13B, TFPI, TFPI2, TFRC, TGFB1, TGFB2, TGFB3, TGFBI, TGFBR2, TGFBR3, TGM2, THBD, THBS1, THSD7A, TICAM1, TIMP1, TIMP3, TJP3, TLL1, TLR3, TM4SF1, TMCO4,
TMEM117, TMEM132C, TMEM151A, TMEM176A, TMEM200A, TMEM229B, TMEM35B, TMEM52B, TMEM88, TMX4, TNFAIP3, TNFAIP6, TNFRSF11B, TNFRSF12A, TNFRSF9, TNNT2, TNS1, TNS2, TPK1, TRERF1, TRIM55, TRIM56, TRPA1, TSHZ1, TSPAN12,
TSPAN7, TYRP1, UBA7, VASN, VEGFC, VLDLR, VTN, WIPF1, WNT5A, WT1, WWTR1, XYLT1, ZCCHC24, ZEB2, ZFHX4, ZFP36L1, ZNF25, ZNF319, ZNF467, ZNF503, ZNF575, ZNF641, ZNF703, ZNF804A
